Organism: Homo sapiens
Source: Enrichr library DisGeNET
Set type: genes associated with a disease
Resource: https://www.disgenet.org

Genes (151):
WRAP53, STT3B, ERCC6L2, TALDO1, RNASEH2C, HLCS, TINF2, NHP2, COG4, RUNX1, NHEJ1, PRF1, COL4A5, RTEL1, LARS2, BLOC1S6, FANCG, FLI1, MMACHC, GATA2, VPS45, GP1BB, RAG1, PLAU, TBXAS1,
DNAJC21, MPL, ABCD4, JAK2, GFI1B, XRCC2, TREX1, VPS33A, TCN2, FANCB, MASTL, NBN, NOP10, ATP7B, MVK, GP9, VWF, PALB2, DGUOK, GATA1, LYST, WFS1, UROS, SLX4, DHFR,
PEPD, TERC, ANKRD26, SNX10, MMAA, G6PC3, NIPBL, FANCD2, RNASEH2A, FANCA, PSAP, FYB1, FOXP3, NBEAL2, HPS5, TERT, ABL1, FANCF, FCGR2C, ITGA2, WIPF1, TNFSF11, PDGFRB, MYH9, PHGDH,
ATRX, SALL4, SBDS, BRCA2, FANCI, PCCB, OCRL, CD36, FLNA, LMBRD1, UBE2T, ADAMTS13, MECOM, RFWD3, FANCE, OCLN, CA2, CTC1, MTOR, SARS2, SCARB2, ACAD9, ERCC4, SC5D, PCCA,
STIM1, SRP54, RAD51, DCLRE1C, XIAP, SLC19A2, BRIP1, APOE, RBM8A, HLA-DRB1, FANCM, ACTN1, EFL1, RAD51C, USP18, MPIG6B, MMUT, MMAB, GBA1, SH2D1A, AP3B1, GP1BA, ACD, TMEM165, BCR,
BTNL2, PARN, RAG2, PDGFB, LRBA, ITK, WAS, SLC46A1, SLC20A2, CD40LG, FANCC, USB1, SRC, SMARCAL1, MAD2L2, FANCL, SLFN14, CYCS, SLC35A1, IVD, DKC1, SAMHD1, SLC7A7, ETV6, RPS19,
XPR1

Gene list: Decreased platelet count
